Set: melanosome
Species: Homo sapiens
Database: Harmonizome dataset GO Cellular Component Annotations 2015
Description: A tissue-specific, membrane-bounded cytoplasmic organelle within which melanin pigments are synthesized and stored. Melanosomes are synthesized in melanocyte cells. (Gene Ontology, GO_0042470)
Link: http://amigo.geneontology.org/amigo/term/GO:0042470
Set type: cellular component

Genes (98):
- MLANA (melan-A)
- RAN (RAN, member RAS oncogene family)
- YWHAB (tyrosine 3-monooxygenase/tryptophan 5-monooxygenase activation protein beta)
- CANX (calnexin)
- RAB17 (RAB17, member RAS oncogene family)
- SLC1A4 (solute carrier family 1 member 4)
- ATP1A1 (ATPase Na+/K+ transporting subunit alpha 1)
- HSPA5 (heat shock protein family A (Hsp70) member 5)
- HSPA8 (heat shock protein family A (Hsp70) member 8)
- RAB27B (RAB27B, member RAS oncogene family)
- NCSTN (nicastrin)
- BSG (basigin (Ok blood group))
- ANXA2 (annexin A2)
- PDIA4 (protein disulfide isomerase family A member 4)
- SLC24A5 (solute carrier family 24 member 5)
- YWHAE (tyrosine 3-monooxygenase/tryptophan 5-monooxygenase activation protein epsilon)
- PDCD6IP (programmed cell death 6 interacting protein)
- PDIA6 (protein disulfide isomerase family A member 6)
- CNP (2',3'-cyclic nucleotide 3' phosphodiesterase)
- RAB35 (RAB35, member RAS oncogene family)
- RAB7A (RAB7A, member RAS oncogene family)
- NAP1L1 (nucleosome assembly protein 1 like 1)
- TPP1 (tripeptidyl peptidase 1)
- CTSB (cathepsin B)
- RAB27A (RAB27A, member RAS oncogene family)
- GNA13 (G protein subunit alpha 13)
- TMED10 (transmembrane p24 trafficking protein 10)
- RAB38 (RAB38, member RAS oncogene family)
- P4HB (prolyl 4-hydroxylase subunit beta)
- PMEL (premelanosome protein)
- ERP29 (endoplasmic reticulum protein 29)
- MYO5A (myosin VA)
- SYTL2 (synaptotagmin like 2)
- CCT4 (chaperonin containing TCP1 subunit 4)
- MMP14 (matrix metallopeptidase 14)
- GPR143 (G protein-coupled receptor 143)
- SERPINF1 (serpin family F member 1)
- HSP90AA1 (heat shock protein 90 alpha family class A member 1)
- SYTL1 (synaptotagmin like 1)
- ATP1B3 (ATPase Na+/K+ transporting subunit beta 3)
- SYPL1 (synaptophysin like 1)
- YWHAZ (tyrosine 3-monooxygenase/tryptophan 5-monooxygenase activation protein zeta)
- RAB32 (RAB32, member RAS oncogene family)
- CLTC (clathrin heavy chain)
- TMEM33 (transmembrane protein 33)
- AHCY (adenosylhomocysteinase)
- MREG (melanoregulin)
- GGH (gamma-glutamyl hydrolase)
- SEC22B (SEC22 homolog B, vesicle trafficking protein)
- STOM (stomatin)
- HPS4 (HPS4 biogenesis of lysosomal organelles complex 3 subunit 2)
- PPIB (peptidylprolyl isomerase B)
- RAB5C (RAB5C, member RAS oncogene family)
- MYRIP (myosin VIIA and Rab interacting protein)
- SLC1A5 (solute carrier family 1 member 5)
- SLC3A2 (solute carrier family 3 member 2)
- PRDX1 (peroxiredoxin 1)
- ATP6V1B2 (ATPase H+ transporting V1 subunit B2)
- FLOT1 (flotillin 1)
- RAB2A (RAB2A, member RAS oncogene family)
- TYR (tyrosinase)
- CTNS (cystinosin, lysosomal cystine transporter)
- RPN1 (ribophorin I)
- SYNGR1 (synaptogyrin 1)
- ITGB3 (integrin subunit beta 3)
- HSP90AB1 (heat shock protein 90 alpha family class B member 1)
- RAB5A (RAB5A, member RAS oncogene family)
- MYO7A (myosin VIIA)
- ANKRD27 (ankyrin repeat domain 27)
- ANXA6 (annexin A6)
- ANXA11 (annexin A11)
- CAPG (capping actin protein, gelsolin like)
- FASN (fatty acid synthase)
- GPNMB (glycoprotein nmb)
- DCT (dopachrome tautomerase)
- CTSD (cathepsin D)
- HSP90B1 (heat shock protein 90 beta family member 1)
- CD63 (CD63 molecule)
- ITGB1 (integrin subunit beta 1)
- SDCBP (syndecan binding protein)
- ATP6V0A1 (ATPase H+ transporting V0 subunit a1)
- MYH11 (myosin heavy chain 11)
- SND1 (staphylococcal nuclease and tudor domain containing 1)
- TFRC (transferrin receptor)
- DNAJC5 (DnaJ heat shock protein family (Hsp40) member C5)
- TYRP1 (tyrosinase related protein 1)
- LAMP1 (lysosome associated membrane protein 1)
- GCHFR (GTP cyclohydrolase I feedback regulator)
- RAB29 (RAB29, member RAS oncogene family)
- ATP6V1G2 (ATPase H+ transporting V1 subunit G2)
- RAB5B (RAB5B, member RAS oncogene family)
- CALU (calumenin)
- SLC2A1 (solute carrier family 2 member 1)
- RAC1 (Rac family small GTPase 1)
- PDIA3 (protein disulfide isomerase family A member 3)
- GANAB (glucosidase II alpha subunit)
- TRPV2 (transient receptor potential cation channel subfamily V member 2)
- RAB1A (RAB1A, member RAS oncogene family)
